Organism: Homo sapiens
Source: Enrichr library PFOCR Pathways 2023
Set type: genes read from a pathway figure of a published paper
Resource: https://pfocr.wikipathways.org/

Genes (9):
BAX, SMAD2, TGFB1, VHL, SMAD3, RELA, PTMS, SKI, SMAD4

Gene list: PMC6595721 F2
Study: PMC6595721
